# negative regulation of gene expression, epigenetic

Organism: Candida dubliniensis CD36
Source: Gene Ontology annotations
Aspect: biological process
Evidence codes: IEA electronic annotation

An epigenetic process that silences gene expression at specific genomic regions through chromatin remodeling either by modifying higher order chromatin fiber structure, nucleosomal histones, or the cytosine DNA methylation.

Genes annotated directly (1):
- ASH2 (Ash2p): acts upstream of or within, IEA

Further genes annotated to more specific terms (21):
- POB3 (FACT complex subunit)
- CD36_82750 (uncharacterized protein)
- HHT21 (Hht21p)
- SIN3 (transcriptional regulator)
- HST2 (histone deacetylase)
- BDF1 (chromatin-binding protein)
- HST1 (histone deacetylase)
- YDJ1 (type I HSP40 co-chaperone)
- CD36_05420 (uncharacterized protein)
- HST3 (NAD-dependent histone deacetylase)
- CDC68 (chromatin-remodeling protein)
- RRP6 (exosome component 3'-5' exonuclease)
- RPD31 (histone deacetylase)
- CD36_01460 (DNA-directed RNA polymerase II subunit RPB2)
- HDA1 (histone deacetylase)
- POL2 (DNA polymerase epsilon catalytic subunit)
- CD36_22760 (uncharacterized protein)
- CD36_07690 (uncharacterized protein)
- CD36_82450 (RSC chromatin remodeling complex ATPase subunit)
- HHT2 (histone)
- HSP90 (Hsp90 family chaperone)

Identifier: GO:0045814
Synonyms: down regulation of gene expression, epigenetic; down-regulation of gene expression, epigenetic; downregulation of gene expression, epigenetic
Parent terms: is a negative regulation of gene expression; is a epigenetic regulation of gene expression
Child terms with annotated genes: heterochromatin formation (21)
